fenofibric acid
Homo sapiens, Harmonizome dataset CTD Gene-Chemical Interactions

A monocarboxylic acid that is 2-methylpropanoic acid substituted by a 4-(4-chlorobenzoyl)phenoxy group at position 2. It is a metabolite of the drug fenofibrate. (Chemical Entities of Biological Interest Ontology, CHEBI_83469)

Link: http://ctdbase.org/detail.go?type=chem&acc=C006012
Set type: chemical
Association: gene-chemical associations by manual literature curation
Measurement: association by literature curation

Genes (11):
- PPARD (peroxisome proliferator activated receptor delta)
- AKR1B10 (aldo-keto reductase family 1 member B10)
- SLCO1B1 (solute carrier organic anion transporter family member 1B1)
- CYP3A4 (cytochrome P450 family 3 subfamily A member 4)
- TGFB1 (transforming growth factor beta 1)
- SERPINE1 (serpin family E member 1)
- ADIPOR1 (adiponectin receptor 1)
- RXRA (retinoid X receptor alpha)
- PPARG (peroxisome proliferator activated receptor gamma)
- CYP2C8 (cytochrome P450 family 2 subfamily C member 8)
- PPARA (peroxisome proliferator activated receptor alpha)
